Organism: Sus scrofa
Source: Gene Ontology annotations
Aspect: biological process
Evidence codes: IBA biological aspect of ancestor; IEA electronic annotation

Genes annotated directly (1):
- TIRAP (TIR domain containing adaptor protein): involved in, IBA

Genes annotated directly: involved in, IEA (5):
CD74, TGFB1, TLR4, MIF, TNF

GO term: positive regulation of chemokine (C-X-C motif) ligand 2 production
Any process that activates or increases the frequency, rate or extent of chemokine (C-X-C motif) ligand 2 production.
Identifier: GO:2000343
Synonyms: positive regulation of CCL2 secretion; positive regulation of CXCL2 production; positive regulation of MIP-2 production; positive regulation of MIP2 production; positive regulation of SCYB2 production
Parent terms: is a positive regulation of chemokine production; is a regulation of chemokine (C-X-C motif) ligand 2 production
Regulates: positively regulates chemokine (C-X-C motif) ligand 2 production
